Therapeutic Target Database, successful target

Drugs by highest clinical status
Approved: Sacituzumab govitecan
Phase 1/2: SKB264
Investigative: YH012

Function: May function as a growth factor receptor.
Synonyms: Cell surface glycoprotein Trop-2; Membrane component chromosome 1 surface marker 1; Pancreatic carcinoma marker protein GA733-1
Gene: TACSTD2
Target: Tumor associated calcium signal transducer 2 (TACSTD2)
